Organism: Saccharomyces cerevisiae
Source: YeastEnrichr library GO Biological Process 2018
Set type: genes annotated to a Gene Ontology biological process

Genes (19):
ARP1, BIM1, DYN1, DYN2, DYN3, JNM1, KAR9, KIP2, KIP3, NDL1, NUM1, PAC1, PAC11, SLK19, SPC72, TOP1, TUB1, TUB2, TUB3

Set: nuclear migration (GO:0007097)
